# Noncirrhotic Portal Hypertension 2

Organism: Rattus norvegicus
Source: Rat Genome Database disease ontology annotations
Evidence codes: ISO sequence orthology

An autosomal recessive disorder characterized by signs of liver dysfunction that become apparent in the first decades of life. Caused by homozygous mutation in the GIMAP5 gene on chromosome 7q36. (OMIM)

Genes annotated directly (1):
- Gimap5 (GTPase, IMAP family member 5): ISO from OMIM

Identifier: DOID:9004499
Synonyms: NCPH2
Parent terms: is a portal hypertension
